Organism: Homo sapiens
Source: Enrichr library BioPlex 2017
Set type: proteins that physically interact with the named protein or belong to its complex
Resource: http://bioplex.hms.harvard.edu/

Genes (10):
- DEF8 (differentially expressed in FDCP 8 homolog)
- DOCK5 (dedicator of cytokinesis 5)
- DPYSL3 (dihydropyrimidinase like 3)
- DPYSL5 (dihydropyrimidinase like 5)
- KLHDC3 (kelch domain containing 3)
- LGALS7 (galectin 7)
- LYPD4 (LY6/PLAUR domain containing 4)
- OLFM2 (olfactomedin 2)
- SKP2 (S-phase kinase associated protein 2)
- WDFY3 (WD repeat and FYVE domain containing 3)

Gene list: DPYSL4
